# intestinal pseudo-obstruction

Organism: Saccharomyces cerevisiae S288C
Source: Alliance of Genome Resources disease annotations
Evidence codes: IEA electronic annotation

A colonic disease that is characterized by bowel obstruction resulting from impairment of the muscle contractions that move food through the digestive tract.

Associated genes (3):
- MYO1 (myosin 1): implicated via orthology, IEA based on MYH11 (Hsa)
- NUP53 (FG-nucleoporin NUP53): implicated via orthology, IEA based on Nup35 (Mmu)
- TEP1 (putative phosphatidylinositol-3,4,5-trisphosphate 3-phosphatase): implicated via orthology, IEA based on Pten (Mmu)

Further genes annotated to more specific terms (4):
- ACT1 (actin)
- MLC2 (Mlc2p)
- RNR2 (ribonucleotide-diphosphate reductase subunit RNR2)
- RNR4 (ribonucleotide-diphosphate reductase subunit RNR4)

Identifier: DOID:0080072
Synonyms: chronic idiopathic intestinal pseudo-obstruction; chronic intestinal pseudo-obstruction; chronic intestinal pseudoobstruction; deficiency of argyrophil myenteric plexus; enteric neuropathy; familial visceral neuropathy, autosomal recessive
Parent terms: is a colonic disease; is a ileus; is a nervous system disease
Child terms with annotated genes: megacystis-microcolon-intestinal hypoperistalsis syndrome (3); mitochondrial DNA depletion syndrome 8A (2); Familial Visceral Myopathy (3)
